Gene list: BMI1 23680149 ChIP-Seq NPCS Mouse
Species: Mus musculus
Database: Enrichr library ChEA 2022
Study: PMID:23680149
Set type: target genes near binding peaks of a transcription factor in ChIP experiments
Resource: https://maayanlab.cloud/chea3/

Genes (860):
Ap1s2, Mbip, Sp9, Nptx1, Vsx1, Pcdhac1, Phlda2, Six1, Fli1, Map3k5, Tbx4, Slc35d3, Hpse2, Tgfbr1, Ankrd34b, Cyp4x1, Cdk5r2, Pcdh9, Cdh3, Prkch, Kcnc4, Cldn7, Rspo2, Amigo1, Helt,
Sfmbt2, Ferd3l, Snrpb2, Cartpt, Irf4, Slc26a7, Stx3, Barx2, Slc6a4, Dsp, Hoxd13, Zfp91, Acbd7, Tlx1, Irf8, Dlx6, Wnt11, Lrrtm1, Pcgf2, Rab9b, Dpy19l4, Nxph4, Nkx3-1, Dhrs3, Dkk2,
Hoxc9, Zdbf2, Onecut3, Mkx, Cr2, Chchd7, Wasl, Sgcb, Nrk, Klhl29, Rax, Hs3st6, Tbx20, Mecom, Adra2b, Nap1l2, Zic4, Peg10, Tm4sf1, Mnx1, Greb1l, Lhx8, Cyp26a1, Slc9a2, Hoxb7,
Cdkl2, Gata2, Acan, Lrrtm4, Bub3, Gata6, Lmx1b, Irx6, Irx2, Il12rb2, Atf3, Ndn, Pitx2, Ovol1, Loxl2, Cbln1, Sim2, Efhd1, Ahnak, Foxb1, Ism1, Crabp1, Tle1, Cdc50b, Prkg1,
Irs4, Lpxn, Foxd1, Crlf1, Tmeff2, Cav1, Cyb5r4, Adcyap1, Vwa2, Ralyl, Alpk1, Dlx3, Tceal1, Arsg, Slit2, Opa1, Zpbp2, Wnt3, Hoxd11, Gpr149, Islr2, Nmbr, Ica1l, Pcdh8, Atxn7l3b,
Tspyl4, Kcna3, Sp8, Rspo3, Cntf, Isl1, Dkk1, Plekhg3, Atoh1, Sypl2, Stx18, Comp, Csmd3, Chd3, Heatr1, Dnajc24, Kirrel2, Tll1, C2cd4a, Prdm13, Ghsr, Tmem163, Fgf9, Dmrta1, Irx4,
Avpr1a, Pura, Cxcr4, Arg2, Gnas, Peg3, Ctse, Slc11a2, Ptger3, Rab28, Pcdh17, Smagp, Tbc1d2, Col19a1, Cck, Grid2, Cdr2, Nkx3-2, Irf5, Id4, Dock8, Prss12, Eya4, Spata18, Arpp21,
Kctd16, Zfp36l1, Hey2, Olah, Prrx1, Ttc8, Ccnd1, Wnk4, Iqcb1, Cops2, Rprml, Lhx5, Barhl2, Hpcal4, Foxd4, Sema3a, Mycn, Lin28b, Col27a1, Hoxb3, Farsb, Hoxa5, Klf14, Calb1, Galnt3,
Arhgap20, Mbnl3, Gtsf1, Lemd1, Tlr2, St8sia2, Hoxd9, Ifna4, Snf8, Gjd2, Apcdd1, Otud1, Mettl14, Nkapl, Onecut1, Hoxa4, Hoxd8, Kcnj8, Nkx6-1, Fam169a, Nefl, Smc1b, Gbp2, Ihh, Lhx2,
Rimklb, Edn1, Rhbdd1, Rprm, Nkx2-3, Trpc1, Msx1, Neurog2, Mos, C1ql1, Ascl4, Frzb, Slc7a8, Ngfr, Twist2, Foxd3, Txnip, Gja3, Nr2f2, Barhl1, Id1, Fst, Mmp24, Tgif1, Lhx6,
Mlf1, Sgpp2, Foxa2, Coch, Fgf20, Bsx, Shisa3, Tmem196, Wnt6, Sybu, Pltp, Aldh1a2, Irx5, Shh, Pdx1, Abca5, Tifa, Arl6, Kcnh3, Pard6b, Syt4, Slc6a5, Barx1, Pcdh18, Igf2bp1,
Gpr37, Fgf4, Tbx18, Pax1, Nefm, Tspan33, Skor1, Dusp6, Elavl3, Pax5, Cimap1b, Dll4, Tpm1, Hoxb8, Rad51ap2, Vax2, Pax3, Bhlhe22, Scube3, Ntrk1, Met, Hecw2, Vstm2a, Cast, Ptger4,
Tle3, Pgm2l1, Dmbx1, Ppm1n, Rgs16, Ppp1r13b, Gbx2, Foxl2, Malt1, Armc8, B4galnt2, Lhx1, Dusp15, Asxl3, Lbx2, Slc45a3, Faim, Esrrg, Prss16, Osr2, Alox15, Wipf1, Bcl2, Pcgf1, Wif1,
Dmrt2, Gad1, Otp, Slitrk3, Cdx2, Dlx5, Fam43b, Etv2, Epha3, Mal, Phox2b, Gjb2, Adcy5, Lrrc63, Ocln, Neurod1, Grb10, Pcdh7, Slc32a1, Prdm6, Trank1, Hes3, Prrg4, Evx1, Nr4a2,
Eif4enif1, Ralgps2, Calcr, Zic1, Grm8, Kcna4, Gdf7, Foxl1, Pdcd10, Hoxc4, Lsm14b, Gnal, Bmi1, Zic2, Bnc2, Lmo2, Avl9, Itga3, Mpped2, Alx3, Igfbp5, Bdnf, Sox1, Cnnm1, Rundc3b,
Hoxa2, Emilin3, Cacna2d1, Satb2, Nkx2-6, Sv2b, Six3, Crhr1, Dmrta2, Alx4, Filip1l, Scgb3a2, Alg11, Fgd4, Sphk1, Irx1, Svip, Fbxw7, Pom121l2, Scn3b, Uchl1, Kcnk15, Igf2bp2, Tmem207, Rgs9bp,
Nkx2-5, Ptf1a, Hoxb6, Cdk6, Pou4f3, Hhex, Magel2, Abcc2, Trim71, Pkp1, Sim1, Mafb, Il5ra, Arfgef1, Hoxa6, Map3k9, Slc30a3, Cbln2, Nts, Nap1l3, Bnip2, Rxfp3, Sox17, Shox2, Gcgr,
Caly, Cnr1, Nkx2-4, Fgf5, Klhl12, Dmrt3, Vwa5b2, Rsrc1, Foxc1, Mpzl2, Pcdh10, Pole3, Pou4f2, Foxp2, Myt1l, Nog, Chn1, Lepr, Prdm16, Gng5, Wnt8b, Htr7, Vgll2, Efna5, Kcna7,
Epha7, Wnt1, Slc10a6, Itga5, Fezf2, Ccnd2, Fgf12, Hsdl1, Slc17a6, Sycp2, Lmx1a, Rfx6, Elavl2, Blk, Npr3, Hoxa3, Stbd1, Esrp1, Gja1, Onecut2, Rictor, Ripply2, Runx2, Tbx2, Prdm8,
Tmem91, Gpc5, Wt1, Ap1ar, Esx1, S1pr1, Foxn4, Bcl11a, Kcne3, Utp6, Hoxb2, En1, Sema3d, Eomes, Hoxa11, Slc26a4, Hoxd4, Lhx3, Tchh, Hcn1, Runx1t1, Map3k8, Atp2b1, Phip, Tbx21,
Il20ra, Foxa3, Fezf1, Pde8a, Sec62, Cebpd, Fhl2, Penk, Hoxc8, Mpzl3, Lbx1, Cbx2, Myc, Skor2, Gucy1a2, Gata3, Dazl, Vip, Flt4, Gsx1, Adamts8, Gcnt2, Chrna5, Nr3c2, Bambi,
Mogat1, Mtx2, Vax1, Igf1, Ctxn2, Nhlh2, Egr2, Nrn1, Pax2, Cacnb2, Cpm, Hand1, Pou2af1, Hes1, Ets1, Hoxb13, Emx1, Cux1, Rttn, Serinc1, Hoxc11, Six6, Trnp1, Lin28a, Stxbp5l,
Slc16a6, Syt14, Elmod1, Aatf, Rps20, Abhd3, Mafa, Fbxl7, Slc27a2, Slc6a15, Rasgrf1, Irx3, Igf2, Tchhl1, Foxc2, Myb, Fign, Hoxb5, Ssbp1, Dlx4, Frem2, Tmtc4, Pou3f1, Sertad4, Mllt3,
Lemd3, Foxq1, Ikzf3, Dqx1, Lef1, Pde1a, Isl2, Kcna1, Hoxa1, Mff, Evx2, Grem1, Hoxc13, Kcnh7, Hoxa10, Pthlh, Tac1, Hcn4, Tuba4a, Wars2, Jakmip3, En2, Scn4b, Gpx8, Cnpy1,
Sh3yl1, Mettl9, Gfi1, Acp1, Maml3, Atoh8, Npy, Ch25h, Neurog1, Rspo1, Mmp28, Tmem47, Xkr7, Kcng3, Gpr6, Clgn, Igf2bp3, Osr1, Cds1, Foxa1, Nr5a1, Prok2, Has2, Sall4, Igf1r,
Duoxa2, Bhlhe23, Pax9, Cldn23, Zic5, Gpr88, Tlx3, Tbx1, Lrfn5, Wnt10a, Hepacam2, Mkrn3, Ppfia2, Iqch, Kank3, Ripk4, Gnao1, Fgf10, Plag1, Calca, Ptprn, Cpeb1, Six2, Cdh6, Lox,
Dach1, Pou4f1, Hoxa7, Alcam, Rtn4rl2, Snai2, Zfhx4, Ndufa10, Srd5a2, Il7, B3gnt5, Hoxc10, Npas4, Twist1, Hoxb9, Rbm11, Prdm12, Fermt1, Nkx2-1, Ebf1, Insrr, Emp1, Pcdhac2, Sycp1, Fgfbp3,
Apoo, Socs2, Lcp1, Ttll6, Sp6, Pdzrn3, Osgin2, Satb1, C1qtnf1, Calcb, Alx1, Hectd2, Ovol2, Olfm3, E2f5, Hmx2, Rps17, Bche, Sox30, Reln, Arid3b, Pth1r, Celsr3, Elavl4, Dlgap2,
Lipg, Rnf220, Klf5, Adamts20, She, Hoxd10, Six4, Heatr6, Dlk2, Gpr12, Hoxa9, Gjc1, Prdm14, Prokr2, Rnf43, Nrip3, Vsx2, Hmga2, Gdf10, Zbtb8b, Ybx2, Sfi1, Col14a1, Klhl15, Uncx,
Fbxo43, Prdm1, Duox2, Tram1l1, P4ha2, Nkx1-2, Slfn5, Hoxd3, Pappa, Ano3, Lhx4, Hoxb4, Mme, Trim36, Hand2, Slc40a1, Hoxa13, Ccdc73, Pitx1, Leng9, Pitx3, Foxi3, Neurod2, Foxb2, Pclo,
Nphs1, Atxn7l1, Unc80, Pkhd1l1, Tbx15, Srgn, Stk31, Lrrcc1, Hopx, Slitrk1, Hnf1b, Fam184b, Stmn2, Pdp1, Neurod6, Papolg, Pde4dip, Dpp10, Gbx1, Hoxd1, Cbfa2t3, Smu1, Mmp25, Hoxd12, Tlx2,
Ebf3, Xkr6, Tmem126b, Myo5b, Gata4, Hmx3, Gata5, Wee2, Pfdn4, Col2a1, Vopp1, Hoxc5, Foxf2, Acvr1c, Erich1, Nfatc1, Maf, Dstn, Celf6, Tc2n, Vgf, Ebf2, Zc3h13, Notum, Gdf6,
Bhlhe41, Ifna5, Hrk, Foxd2, Cntn5, Gng11, Tmem59l, Ostn, Dbx1, Tcf15, Zic3, Adra2a, Cldn3, Dmrt1, Fev, Prrt4, Gprc5c, Cfc1, Popdc3, Sympk, Scg3, Cbx8, Tal1, Steap2, Tcf21,
Habp4, Hpgds, Sox14, Gsc2, Hoxc12, Cryba2, Gdnf, Msx2, Gabra2, Sema3c, Hspb3, Fbll1, Etnk2, Lhx9, Celf4, Hmx1, Fa2h, Cacna1a, Ccno, Pnpt1, Cacna1d, Pnma2, Htr1a, Foxe1, Gpr50,
Pth2r, Bnc1, Olig3, Nkain2, Hoxc6, Commd3, Cd14, Eya1, Casz1, Gsc
